Transcription factor: ARID5B (AT-rich interaction domain 5B)
Species: Homo sapiens
Database: ChEA3 tissue library, urinary
Content: genes co-expressed with the factor in samples of this tissue

Co-expressed genes (300):
KMT2E, JMJD1C, GEM, MAML2, PITPNC1, IL1R1, CBLB, PDE3A, THAP2, ZMYM5, HBP1, NFKBIA, TCP11L2, STC1, MEDAG, GLIS3, ARID4A, AKAP13, TRIP11, ADAMTS9, LHFPL2, FNDC3A, FOXP1, IL24, PNRC1,
CHD2, BRD10, SELE, HIVEP2, IRF2, PNPLA8, CNST, ELF1, ZSWIM6, ZEB2, SLC12A6, CSF3, MMP19, CXCL8, CCNI, NCOA7, FAM180A, TGFB3, EDNRB, ABCA1, TJP1, RP11-589M4.4, CTD-2262B20.1, LRRFIP1, SOS2,
PRDM1, CREB3L2, RBMS1, SPRY1, INHBA, PMP22, HIVEP1, RP11-274J7.3, PLPP3, CCDC186, MAP3K8, CCSER2, PDE4B, CMAHP, CTSG, ETV6, AKAP12, NFKB1, TNFAIP6, CXCL2, SLAMF1, VMP1, SNX9, ETS1, CTC-287O8.1,
ERN1, RORA, GS1-115G20.2, DOK5, RPS2P44, PLEKHA1, EBF1, ZNF292, RNF111, CD55, PARD6B, NFATC2, IL1B, MTND5P2, RPL7P25, MTRNR2L6, CDC42SE2, KDM7A, LRCH1, CSGALNACT2, ARRDC3, DAAM1, CNNM2, ABLIM1, SETX,
MARF1, LPAR6, HAS2, ANKRD12, PRDM2, CCL3, TIMP1, BMP2, PTGS2, RP11-1060J15.3, GAS7, SUMO4, EBAG9P1, JAML, MTRNR2L1, CLIC2, IL33, TNFSF8, NCOA1, CMA1, KLF3P1, KLF7, PDE8A, SIPA1L1, GAREM1,
ITGAX, CXCL3, RP11-30B1.1, RSF1, CREM, CYLD, CCL3L3, UBE2B, RP11-872D17.8, IL10RA, CTC-788C1.2, IL6, RP11-792A8.3, NEMF, BMPR2, KIAA1217, ZNF415P1, RP11-487I5.4, BMERB1, CCL2, SERPINB9, RPS27P16, SKIL, AHI1, SIK3,
MTRNR2L8, ELL2, UFM1, VEZF1, RP11-391L3.5, BTBD7, RAB21, MS4A14, ATP5MFP6, AQP9, GPCPD1, RP11-14I17.1, TNFAIP3, IL2RA, MTRNR2L11, KAT6A, ZEB1, NGF, REST, CHD9, RPL36AP33, ADAMTS4, RPL7P32, FEM1C, NFE2L2,
MMP2, TET2, CST7, CHSY1, MEF2A, DNAJC3, PILRA, LCP2, PTPRC, CNOT4, PDE4D, RC3H1, YPEL2, COL15A1, CDH11, RPL21P123, LRFN5, RPS14P4, GPR183, SECISBP2L, WASL, ELK3, RP11-792A8.1, GPR84, GALC,
PIK3CG, RESF1, SUSD6, CPA3, KLRB1, CH25H, CXCL1, P2RY10, CPED1, SRFBP1, PRRX1, PLAGL1, MBNL2, PRG4, ZNF542P, GABPB1, DDR2, RP11-1113L8.6, SRSF10P1, CTD-2370N5.3, HOOK3, MTCO2P11, RBMS3, RP11-383J24.2, CYP51A1P3,
LYST, TCF4, RFX3, FCHSD2, SLA, RAB8B, ZNF800, FMNL3, KATNBL1, PIK3R5, GCSAML, GZMB, MXD1, SETD2, TSHZ2, TRIB1, CTD-2562G15.2, PSEN1, CERT1, SRGAP1, DUOXA2, CLMP, RPL29P32, ATP8B4, SPRED1,
SHROOM4, ZNF880, HMGB1P21, TPSD1, PLXNC1, TXNL1, LHFPL6, FAM110B, TVP23CP2, SEPTIN7P1, PHACTR2, INSR, RP11-82O19.2, SEC31A, ZIM2, RASSF8, PIAS1, DSEL, FNIP1, KLF6, SCAF11, PELI1, GPRC5A, KLF3, GRAP2,
SLIT3, FGR, OR7E115P, STOM, TRIM60, TRAJ35, MMP3, MRPL53P1, RASA2, IPCEF1, FBXO34, BAZ2B, SYF2P2, AC004824.1, AC004824.2, ATXN7, BCL2, ZC3H12C, KMT2A, CREBRF, SGMS1, BHLHE40, ARB2A, BNIP3L, GPRIN3
